# Temporal bossing

Organism: Homo sapiens
Source: Human Phenotype Ontology gene annotations

Prominence (bulging) in the temple region, which is the part of the skull where the frontal, parietal, temporal, and sphenoid bones join on the side of the head.

Genes with this phenotype in their diseases (3):
- CEP57 (centrosomal protein 57): mosaic variegated aneuploidy syndrome 2 (OMIM:614114, 1/4)
- POR (cytochrome p450 oxidoreductase): Antley-Bixler syndrome with genital anomalies and disordered steroidogenesis (OMIM:201750)
- FGFR3 (fibroblast growth factor receptor 3): Muenke syndrome (OMIM:602849)

Identifier: HP:0032569
Parent terms: is a Abnormal temporal bone morphology
